# Human parechovirus 1 VP0

Organism: Homo sapiens
Source: Enrichr library Virus-Host PPI P-HIPSTer 2020
Set type: human proteins that interact, or are predicted to interact, with a virus or viral protein
Resource: http://phipster.org/

Genes (25):
- APP (amyloid beta precursor protein)
- ATM (ATM serine/threonine kinase)
- B2M (beta-2-microglobulin)
- BRCA1 (BRCA1 DNA repair associated)
- CD8A (CD8 subunit alpha)
- CLTC (clathrin heavy chain)
- ESR1 (estrogen receptor 1)
- FN1 (fibronectin 1)
- GRB2 (growth factor receptor bound protein 2)
- HLA-DMA (major histocompatibility complex, class II, DM alpha)
- ITGA4 (integrin subunit alpha 4)
- LILRB1 (leukocyte immunoglobulin like receptor B1)
- NPM1 (nucleophosmin 1)
- SFN (stratifin)
- SRC (SRC proto-oncogene, non-receptor tyrosine kinase)
- SRF (serum response factor)
- STAT1 (signal transducer and activator of transcription 1)
- STAT3 (signal transducer and activator of transcription 3)
- VCAM1 (vascular cell adhesion molecule 1)
- YWHAB (tyrosine 3-monooxygenase/tryptophan 5-monooxygenase activation protein beta)
- YWHAE (tyrosine 3-monooxygenase/tryptophan 5-monooxygenase activation protein epsilon)
- YWHAG (tyrosine 3-monooxygenase/tryptophan 5-monooxygenase activation protein gamma)
- YWHAH (tyrosine 3-monooxygenase/tryptophan 5-monooxygenase activation protein eta)
- YWHAQ (tyrosine 3-monooxygenase/tryptophan 5-monooxygenase activation protein theta)
- YWHAZ (tyrosine 3-monooxygenase/tryptophan 5-monooxygenase activation protein zeta)
